# cardioembolic

Organism: Homo sapiens
Source: Harmonizome dataset GeneRIF Biological Term Annotations
Set type: biological term
Association: gene-biological term associations from literature-supported statements describing functions of genes
Measurement: association by literature curation

Genes (13):
- ABO (ABO, alpha 1-3-N-acetylgalactosaminyltransferase and alpha 1-3-galactosyltransferase)
- C3 (complement C3)
- CRP (C-reactive protein)
- CYBA (cytochrome b-245 alpha chain)
- ITGB3 (integrin subunit beta 3)
- MMP2 (matrix metallopeptidase 2)
- NPPA (natriuretic peptide A)
- NPPB (natriuretic peptide B)
- PDE4D (phosphodiesterase 4D)
- PHACTR1 (phosphatase and actin regulator 1)
- PITX2 (paired like homeodomain 2)
- TNNT2 (troponin T2, cardiac type)
- ZFHX3 (zinc finger homeobox 3)
